Gene set: 19061838-TableS15
Species: Homo sapiens
Database: Harmonizome dataset GeneSigDB Published Gene Signatures
Study: PMID:19061838
Link: http://genesigdb.org/genesigdb/signaturedetail.jsp?signatureId=19061838-TableS15
Set type: PubMedID
Association: gene-PubMedID associations by PubMedID of publication reporting gene signature
Measurement: association by data aggregation

Genes (148):
TSPYL5 PYCR3 SLC26A1 KCNB2 PTTG2 KCNQ3 RPL8 ST7 GGH IMPA1 PRDM14 VPS28 CDH17 TRIB1 PLEKHF2 HAS2 GRINA ODF1 JRK RPL30 ST18 DECR1 MCM4 E2F5 ZBTB10
NCOA2 LY96 ZNF34 CA2 WASHC5 MYC OXR1 CA1 HNF4G AGO2 RAD21 ASPH TRHR PLAG1 GPR20 WWP1 OPLAH RECQL4 EEF1D PRKDC TPD52 CA8 RIMS2 RRS1 DPYS
SNTG1 LY6E PTP4A3 TRPA1 STMN2 TG PVT1 LRRC14 CYP11B2 RNF139 SQLE SNAI2 SULF1 SNTB1 GDAP1 CEBPD ELOC EBAG9 ATAD2 GFUS MRPL13 POLR2K COPS5 COX6C RB1CC1
SCRIB FBXL6 PTK2 COL14A1 HEY1 STK3 EXT1 RAD54B FZD6 STAU2 KHDRBS3 EYA1 MRPL15 TRPS1 NSMAF CPSF1 ZHX2 NCALD HSF1 MSC CHCHD7 NDRG1 FABP4 TCEA1 COLEC10
OSR2 LAPTM4B ARC CYP7B1 POP1 SOX17 MMP16 ZNF16 LY6D UBE2V2 CCN4 ADCY8 ZFTRAF1 MTSS1 UQCRB CPNE3 MRPS28 PTDSS1 FOXH1 LACTB2 MATN2 SDCBP RIPK2 CYP7A1 ENPP2
TAF2 CRH SLC39A4 GEM LYN TRAM1 ADGRB1 CCN3 SLA ZNF7 CYC1 SDC2 YWHAZ HHLA1 ANGPT1 TERF1 EXOSC4 ATP6V1C1 TNFRSF11B GML ZFPM2 ANXA13 ATP6V1H
